# benzophenone

Organism: Homo sapiens
Source: Harmonizome dataset CTD Gene-Chemical Interactions
Set type: chemical
Association: gene-chemical associations by manual literature curation
Measurement: association by literature curation

Genes (7):
AR, ESR1, ESR2, FOS, NR1I2, SMAD3, TPO

Link: http://ctdbase.org/detail.go?type=chem&acc=C047723
